Disease: myasthenia gravis
Species: Xenopus tropicalis
Database: Alliance of Genome Resources disease annotations
Description: An autoimmune disease of the nervous system that has material basis in antibodies to acetylcholine receptors at the neuromuscular junction, has symptom ptosis, has symptom diplopia, has symptom dysphagia, has symptom dysarthria, has symptom muscle weakness and has symptom shortness of breath.
Identifier: DOID:437
Synonyms: generalized myasthenia gravis
Parent terms: is a autoimmune disease of musculoskeletal system; is a autoimmune disease of peripheral nervous system; is a neuromuscular junction disease
Child terms with annotated genes: congenital myasthenic syndrome 6 (1)
Evidence codes: IEA electronic annotation

Associated genes (32):
- LOC100491968 (complement C3): marker via orthology, IEA based on C3 (Rno)
- LOC100497762 (complement C3): marker via orthology, IEA based on C3 (Rno)
- chrm1 (cholinergic receptor, muscarinic 1): implicated via orthology, IEA based on CHRM1 (Hsa)
- LOC101734099 (complement C3): marker via orthology, IEA based on C3 (Rno)
- LOC108646250 (complement C3): marker via orthology, IEA based on C3 (Rno)
- adrb2 (adrenoceptor beta 2): implicated via orthology, IEA based on ADRB2 (Hsa)
- c2 (complement C2): implicated via orthology, IEA based on Cfb (Rno)
- cxcl9 (C-X-C motif chemokine ligand 9): implicated via orthology, IEA based on Cxcl10 (Rno) | marker via orthology, IEA based on CXCL10 (Hsa), Cxcl10 (Rno)
- c6.2 (complement C6, gene 2): implicated via orthology, IEA based on C6 (Rno)
- il2rb (interleukin 2 receptor subunit beta): implicated via orthology, IEA based on IL2RB (Hsa)
- chrna1 (cholinergic receptor, nicotinic alpha 1): implicated via orthology, IEA based on CHRNA1 (Hsa)
- ctsl (cathepsin L): marker via orthology, IEA based on Ctsl (Rno)
- cxcr3.2 (C-X-C motif chemokine receptor 3 gene 2): implicated via orthology, IEA based on Cxcr3 (Rno) | marker via orthology, IEA based on CXCR3 (Hsa), Cxcr3 (Rno)
- mhc2-daa (major histocompatibility complex, class II, DA alpha): implicated via orthology, IEA based on HLA-DQA1 (Hsa)
- cd40lg (CD40 ligand (TNF superfamily, member 5, hyper-IgM syndrome)): implicated via orthology, IEA based on Cd40lg (Rno)
- il4r (interleukin 4 receptor): marker via orthology, IEA based on Il4r (Rno)
- musk (muscle associated receptor tyrosine kinase): implicated via orthology, IEA based on Musk (Rno) | marker via orthology, IEA based on MUSK (Hsa)
- fas (Fas cell surface death receptor): marker via orthology, IEA based on FAS (Hsa)
- arpc5 (actin related protein 2/3 complex subunit 5): marker via orthology, IEA based on Arpc5 (Rno)
- LOC100497914 (complement C3): marker via orthology, IEA based on C3 (Rno)
- rapsn (receptor associated protein of the synapse): marker via orthology, IEA based on Rapsn (Rno)
- esr2 (estrogen receptor 2): marker via orthology, IEA based on ESR2 (Hsa)
- LOC100492966 (A.superbus venom factor 1): marker via orthology, IEA based on C3 (Rno)
- LOC100492134 (complement C3): marker via orthology, IEA based on C3 (Rno)
- cxcl10 (C-X-C motif chemokine ligand 10): implicated via orthology, IEA based on Cxcl10 (Rno) | marker via orthology, IEA based on CXCL10 (Hsa), Cxcl10 (Rno)
- c3 (complement C3): marker via orthology, IEA based on C3 (Rno)
- mhc2-dab (major histocompatibility complex, class II, DA beta): implicated via orthology, IEA based on HLA-DQB1 (Hsa); IEA based on HLA-DQB1 (Hsa), HLA-DRB1 (Hsa); IEA based on HLA-DRB1 (Hsa)
- LOC105948365 (uncharacterized LOC105948365): marker via orthology, IEA based on Il4r (Rno)
- c6 (complement C6, gene 1): implicated via orthology, IEA based on C6 (Rno)
- ache (acetylcholinesterase (Cartwright blood group)): implicated via orthology, IEA based on ACHE (Hsa)
- myog (myogenin): marker via orthology, IEA based on Myog (Rno)
- ptpn22 (protein tyrosine phosphatase non-receptor type 22): implicated via orthology, IEA based on PTPN22 (Hsa)

Further genes annotated to more specific terms (1):
chat
